# COPII-coated vesicle budding

Organism: Aspergillus nidulans FGSC A4
Source: Gene Ontology annotations
Aspect: biological process
Evidence codes: IBA biological aspect of ancestor; IEA electronic annotation

The evagination of an endoplasmic reticulum membrane, resulting in formation of a COPII-coated vesicle.

Genes annotated directly (2):
- sec23 (GTPase-activating protein SEC23): involved in, IEA
- sec13 (GTPase-activating protein SEC13): involved in, IBA; IEA

Further genes annotated to more specific terms (5):
- ANIA_11127 (uncharacterized protein)
- sar1 (Arf family GTPase sarA)
- ANIA_03080 (Sec23/Sec24 family protein)
- sec24
- sec31 (protein sec31)

Identifier: GO:0090114
Parent terms: is a vesicle budding from membrane; part of endoplasmic reticulum to Golgi vesicle-mediated transport
Child terms with annotated genes: COPII vesicle coat assembly (2); COPII-coated vesicle cargo loading (4)
